Organism: Mus musculus
Source: SMPDB, Enrichment Map gene sets
Note: members projected from human orthologs

Genes (9):
Cyp51, Dhcr24, Dhcr7, Ebp, Hsd17b7, Lbr, Msmo1, Nsdhl, Sc5d

Pathway: Bloch Pathway (Cholesterol Biosynthesis)
Identifier: SMP0121057
